Organism: Rattus norvegicus
Source: miRDB v6.0
Method: targets predicted by MirTarget, scored from 50 to 100; a score above 80 is most likely real

Predicted targets, score 80 to 90 (35):
Ttpa, Txn2, Kmt5b, Cxadr, Hspa5, Fbxl3, Zfp322a, Pecr, Esm1, Macroh2a2, Crppa, Clca2, Fermt1, Nfe2l2, C17h6orf62, Nt5e, Eci2, Ube2ql1, Senp7, Kifc3, Spock3, Rcn2, Slc17a5, Nipsnap1, Socs5,
Atg16l1, Eif2s3y, Tollip, Slc17a6, Slc25a46, Ahr, Clcc1, Flrt3, Bccip, Cacna1d

Predicted targets, score 90 to 100 (9):
- Smad4 (SMAD family member 4)
- Spire1 (spire-type actin nucleation factor 1)
- Ppp4r3b (protein phosphatase 4, regulatory subunit 3B)
- Pacsin2 (protein kinase C and casein kinase substrate in neurons 2)
- Tmed7 (transmembrane p24 trafficking protein 7)
- Nup54 (nucleoporin 54)
- Slit3 (slit guidance ligand 3)
- Fam13b (family with sequence similarity 13, member B)
- Dclre1a (DNA cross-link repair 1A)

microRNA: rno-miR-148b-5p
